PMC4718713 F6
Homo sapiens, Enrichr library PFOCR Pathways 2023

Study: PMC4718713
Set type: genes read from a pathway figure of a published paper
Resource: https://pfocr.wikipathways.org/

Genes (9):
APAF1, DAXX, RYBP, RNF2, MDM2, BID, RYBP-PS, BAX, FADD
